Organism: Homo sapiens
Source: miEAA, NPInter mature

microRNAs (4):
hsa-miR-1285-3p hsa-miR-2277-3p hsa-miR-612 hsa-miR-940

microRNA set: ATP6V0D1
